Thoracic thymus_CT1_plasma cell
Homo sapiens, Harmonizome dataset HuBMAP ASCT+B Annotations

Link: http://purl.obolibrary.org/obo/CL_0000786
Set type: cell type
Association: gene-cell type associations from curated genetic association studies
Measurement: association by various assays and literature curation

Genes (11):
XBP1, JCHAIN, SSR4, SEC11C, KRT20, SDC1, CD28, MZB1, FKBP11, DERL3, CD19
